acsl3
Homo sapiens, Harmonizome dataset GeneRIF Biological Term Annotations

acyl-CoA synthetase long-chain family member 3. The protein encoded by this gene is an isozyme of the long-chain fatty-acid-coenzyme A ligase family. Although differing in substrate specificity, subcellular localization, and tissue distribution, all isozymes of this family convert free long-chain fatty acids into fatty acyl-CoA esters, and thereby play a key role in lipid biosynthesis and fatty acid degradation. This isozyme is highly expressed in brain, and preferentially utilizes myristate, arachidonate, and eicosapentaenoate as substrates. The amino acid sequence of this isozyme is 92% identical to that of rat homolog. Two transcript variants encoding the same protein have been found for this gene. [provided by RefSeq, Jul 2008] (NCBI Entrez Gene Database, 2181)

Set type: biological term
Association: gene-biological term associations from literature-supported statements describing functions of genes
Measurement: association by literature curation

Genes (6):
ACSL3, LYN, NFKB1, NR1H2, NR1H3, PPARD
